GO0031334 positive regulation of protein complex assembly
Rattus norvegicus, miEAA, miRWalk GO mature

microRNAs (1):
rno-miR-206-3p
